Organism: Homo sapiens
Source: Gene Ontology annotations
Aspect: biological process
Evidence codes: IEA electronic annotation

Genes annotated directly (2):
- SLC25A10 (solute carrier family 25 member 10): involved in, IEA
- UCP2 (uncoupling protein 2): involved in, IEA

GO term: oxaloacetate(2-) transmembrane transport
The directed movement of oxaloacetate(2-) across a membrane.
Identifier: GO:1902356
Parent terms: is a oxaloacetate transport; is a carboxylic acid transmembrane transport
